microRNA set: GO0032312 regulation of arf gtpase activity
Species: Homo sapiens
Database: miEAA, miRWalk GO mature

microRNAs (35):
- hsa-miR-101-3p
- hsa-miR-30d-5p
- hsa-miR-221-3p
- hsa-miR-24-3p
- hsa-miR-32-5p
- hsa-let-7b-5p
- hsa-miR-26a-5p
- hsa-miR-378a-3p
- hsa-miR-149-5p
- hsa-let-7e-5p
- hsa-miR-484
- hsa-miR-106b-5p
- hsa-miR-93-3p
- hsa-miR-324-5p
- hsa-miR-26b-5p
- hsa-miR-18a-3p
- hsa-miR-30c-5p
- hsa-miR-92b-3p
- hsa-miR-652-3p
- hsa-miR-375-3p
- hsa-miR-92a-3p
- hsa-miR-18a-5p
- hsa-miR-98-5p
- hsa-miR-335-5p
- hsa-miR-103a-3p
- hsa-miR-7-5p
- hsa-miR-25-3p
- hsa-miR-423-3p
- hsa-miR-183-5p
- hsa-miR-744-5p
- hsa-miR-124-3p
- hsa-miR-708-5p
- hsa-miR-1296-5p
- hsa-miR-1225-3p
- hsa-miR-324-3p
